Compound: Diallyl trisulfide
Species: Homo sapiens
Database: DSigDB
Evidence: PubChem bioassay activity

Targets (5):
- ALDH1A1 (aldehyde dehydrogenase 1 family member A1): Potency 12.5893 uM
- ESR1 (estrogen receptor 1): Potency 29.8493 uM
- HPGD (15-hydroxyprostaglandin dehydrogenase): Potency 28.1838 uM
- KAT2A (lysine acetyltransferase 2A): Potency 22.3872 uM
- VDR (vitamin D receptor): Potency 25.1189 uM
